Organism: Mus musculus
Source: MSigDB 2026.2.Mm, Mammalian Phenotype Ontology

Members (7):
Ctnnb1 Dkk1 Foxh1 Lhx1 Otx2 Prdm15 Ssbp3

Gene list: MP_ABNORMAL_ANTERIOR_HEAD_DEVELOPMENT
any anomaly in the process in which the anatomical structures of the anterior part of the head are generated and organized
Exact source: MP:0030324
